# TRIM32

Organism: Homo sapiens
Source: miEAA, miRTarBase mature

microRNAs (8):
hsa-miR-155-5p, hsa-miR-20b-5p, hsa-miR-20a-5p, hsa-miR-519d-3p, hsa-miR-16-5p, hsa-miR-17-5p, hsa-miR-93-5p, hsa-miR-106b-5p
